# protein-lysine 6-oxidase activity

Organism: Drosophila melanogaster
Source: Gene Ontology annotations
Aspect: molecular function
Evidence codes: IBA biological aspect of ancestor; IDA direct assay; IEA electronic annotation; ISS sequence or structural similarity

Catalysis of the reaction: L-lysyl-[protein] + O2 + H2O = (S)-2-amino-6-oxohexanoyl-[protein] + H2O2 + NH4+.

Genes annotated directly (2):
- Loxl1 (Lysyl oxidase-like 1): enables, IDA PMID:15811848; IDA PMID:16128571; IDA PMID:28660757; IEA; 2 more
- Loxl2 (Lysyl oxidase-like 2): enables, IDA PMID:40811058; IEA; IBA; ISS PMID:15811848

Identifier: GO:0004720
Parent terms: is a oxidoreductase activity, acting on the CH-NH2 group of donors, oxygen as acceptor; is a catalytic activity, acting on a protein
